# sulfur compound biosynthetic process (GO:0044272)

Organism: Danio rerio
Source: FishEnrichr library GO Biological Process 2018
Set type: genes annotated to a Gene Ontology biological process

Genes (27):
- chst7 (carbohydrate sulfotransferase 7)
- extl3 (exostosin like glycosyltransferase 3)
- chst11 (carbohydrate sulfotransferase 11)
- b3gat2 (beta-1,3-glucuronyltransferase 2 (glucuronosyltransferase S))
- ext1c (exostoses (multiple) 1c)
- chst3a (carbohydrate sulfotransferase 3a)
- gclm (glutamate-cysteine ligase, modifier subunit)
- chsy1 (chondroitin sulfate synthase 1)
- papss1 (3'-phosphoadenosine 5'-phosphosulfate synthase 1)
- csad (cysteine sulfinic acid decarboxylase)
- tpk1 (thiamin pyrophosphokinase 1)
- pxylp1 (2-phosphoxylose phosphatase 1)
- papss2b (3'-phosphoadenosine 5'-phosphosulfate synthase 2b)
- chst3b (carbohydrate sulfotransferase 3b)
- papss2a (3'-phosphoadenosine 5'-phosphosulfate synthase 2a)
- ext1b (exostosin glycosyltransferase 1b)
- gclc (glutamate-cysteine ligase, catalytic subunit)
- mat2b (methionine adenosyltransferase 2 non-catalytic beta subunit methionine)
- uxs1 (UDP-glucuronate decarboxylase 1)
- ext2 (exostosin glycosyltransferase 2)
- ext1a (exostosin glycosyltransferase 1a)
- lias (lipoic acid synthetase)
- b3gat3 (beta-1,3-glucuronyltransferase 3 (glucuronosyltransferase I))
- b3gat1b (beta-1,3-glucuronyltransferase 1 (glucuronosyltransferase P) b)
- csgalnact1a (chondroitin sulfate N-acetylgalactosaminyltransferase 1a)
- b3gat1a (beta-1,3-glucuronyltransferase 1 (glucuronosyltransferase P) a)
- csgalnact2 (chondroitin sulfate N-acetylgalactosaminyltransferase 2)
